Organism: Rattus norvegicus
Source: Rat Genome Database disease ontology annotations
Evidence codes: ISO sequence orthology; ISS sequence or structural similarity

Genes annotated directly (1):
- Lama5 (laminin subunit alpha 5): ISO from OMIM; ISO from ClinVar PMID:25741868; ISS from MouseDO

Disease: nephrotic syndrome type 26
A familial nephrotic syndrome characterized by onset of proteinuria in the first months or years of life that has material basis in homozygous or compound heterozygous mutation in the LAMA5 gene on chromosome 20q13.
Identifier: DOID:0061193
Synonyms: NEPHROTIC SYNDROME, IIA 26; NPHS26
Parent terms: is a autosomal recessive disease; is a familial nephrotic syndrome
